Organism: Homo sapiens
Source: Harmonizome dataset GO Biological Process Annotations 2025
Set type: biological process
Association: gene-biological process associations from curated gene annotations
Measurement: association by literature curation

Genes (10):
CARD10 ZFP91 TLR6 TNFRSF10A CHI3L1 TNFRSF10B COPS8 TLR3 CARD14 TNFSF15

Gene list: activation of NF-kappaB-inducing kinase activity
The stimulation of the activity of NF-kappaB-inducing kinase through phosphorylation at specific residues. (Gene Ontology, GO_0007250)
Link: http://amigo.geneontology.org/amigo/term/GO:0007250
